# GO0000302 response to reactive oxygen species

Organism: Mus musculus
Source: miEAA, miRWalk GO mature

microRNAs (9):
mmu-miR-362-5p mmu-miR-9-5p mmu-miR-181a-5p mmu-miR-19b-3p mmu-miR-34b-5p mmu-miR-301b-3p mmu-miR-324-3p mmu-miR-223-3p mmu-let-7b-5p
